Organism: Drosophila melanogaster
Source: Gene Ontology annotations
Aspect: molecular function
Evidence codes: IBA biological aspect of ancestor; IDA direct assay; IEA electronic annotation; IPI physical interaction; ISS sequence or structural similarity

Genes annotated directly (6):
- Aplip1 (APPL-interacting protein 1): enables, IPI with hep PMID:11912189
- CG44085 (uncharacterized protein): enables, IBA
- cnk (connector enhancer of ksr): enables, IPI with Raf, ksr (part of positive regulation of ERK1 and ERK2 cascade) PMID:16600912; IBA
- hep (hemipterous): enables, IDA PMID:11912189
- ksr: enables, IPI with Raf, Dsor1 (part of ERK1 and ERK2 cascade) PMID:11850406; IPI with Raf, Dsor1, cnk (part of positive regulation of ERK1 and ERK2 cascade) PMID:16600912
- syd (sunday driver): enables, IEA; ISS; IBA

GO term: MAP kinase scaffold activity
The binding activity of a molecule that functions as a physical support for the assembly of a multiprotein mitogen-activated protein kinase (MAPK) complex. Binds multiple kinases of the MAPKKK cascade, and also upstream signaling proteins, permitting those molecules to function in a coordinated way. Bringing together multiple enzymes and their substrates enables the signal to be transduced quickly and efficiently.
Identifier: GO:0005078
Synonyms: MAP-kinase scaffold protein activity
Parent terms: is a signaling adaptor activity; is a protein complex scaffold activity
